Organism: Homo sapiens
Source: Rat Genome Database Pathway Ontology annotations
Evidence codes: EXP inferred from experiment

Genes annotated directly: EXP from SMPDB (39):
- NFKBIA (NFKB inhibitor alpha)
- PIK3CA (phosphatidylinositol-4,5-bisphosphate 3-kinase catalytic subunit alpha)
- CREB1 (cAMP responsive element binding protein 1)
- PARD6A (par-6 family cell polarity regulator alpha)
- HRAS (HRas proto-oncogene, GTPase)
- CHUK (component of inhibitor of nuclear factor kappa B kinase complex)
- ADCY2 (adenylate cyclase 2)
- MAPK8 (mitogen-activated protein kinase 8)
- MAP2K2 (mitogen-activated protein kinase kinase 2)
- MAP2K6 (mitogen-activated protein kinase kinase 6)
- BRAF (B-Raf proto-oncogene, serine/threonine kinase)
- RPS6KA1 (ribosomal protein S6 kinase A1)
- MAP3K4 (mitogen-activated protein kinase kinase kinase 4)
- IKBKB (inhibitor of nuclear factor kappa B kinase subunit beta)
- MAP3K1 (mitogen-activated protein kinase kinase kinase 1)
- GNAS (GNAS complex locus)
- RAP1A (RAP1A, member of RAS oncogene family)
- PRKACB (protein kinase cAMP-activated catalytic subunit beta)
- RAPGEF3 (Rap guanine nucleotide exchange factor 3)
- PAK1 (p21 (RAC1) activated kinase 1)
- ADORA2A (adenosine A2a receptor)
- AKT1 (AKT serine/threonine kinase 1)
- ARHGEF7 (Rho guanine nucleotide exchange factor 7)
- NFKB1 (nuclear factor kappa B subunit 1)
- GNB1 (G protein subunit beta 1)
- PDPK1 (3-phosphoinositide dependent protein kinase 1)
- ELK1 (ETS transcription factor ELK1)
- MAPK1 (mitogen-activated protein kinase 1)
- PRKCZ (protein kinase C zeta)
- CDC42 (cell division cycle 42)
- RAPGEF2 (Rap guanine nucleotide exchange factor 2)
- GNG12 (G protein subunit gamma 12)
- NFKB2 (nuclear factor kappa B subunit 2)
- MAPK11 (mitogen-activated protein kinase 11)
- MAP2K7 (mitogen-activated protein kinase kinase 7)
- ATF2 (activating transcription factor 2)
- JUN (Jun proto-oncogene, AP-1 transcription factor subunit)
- ADORA2B (adenosine A2b receptor)
- BAD (BCL2 associated agonist of cell death)

Pathway: adenosine signaling pathway
Adenosine signaling is involved in the regulation of several physiological processes. It uses four receptors of the GPCR family that activate the Gaphas or Galphai types of G proteins to increase or decrease the levels of cAMP. The adenosine receptors are a class of purinergic or purinoreceptors.
Identifier: PW:0000998
Parent terms: is a nucleoside and nucleotide mediated signaling pathway
